Disease: Specific Language Impairment 5
Species: Rattus norvegicus
Database: Rat Genome Database disease ontology annotations
Identifier: DOID:9004636
Synonyms: SLI5; TM4SF20-RELATED CONDITION
Parent terms: is a specific language impairment
Evidence codes: ISO sequence orthology

Genes annotated directly (1):
- Tm4sf20 (transmembrane 4 L six family member 20): ISO from OMIM; ISO from ClinVar PMID:23810381
